HBG2 (Homo sapiens): relations recorded in curated interaction databases

HBG2 interacts with APP (BioGRID) [PMID 21832049]; CADM4 (BioGRID) [PMID 33961781]; CCNY (BioGRID) [PMID 33961781]; CFTR (IntAct) [PMID 31324722]; CYB5R3 (HPRD) [PMID 4403130]; ERBB3 (BioGRID) [PMID 24189400]; GNAZ (BioGRID) [PMID 33961781]; HBA1 (IntAct/BioGRID) [PMID 881729, 32296183]; HBA2 (IntAct/BioGRID) [PMID 881729, 32296183]; HBB (IntAct/HPRD) [PMID 6683087, 11827978]; HBG1 (IntAct) [PMID 6683087]; HBM (IntAct/BioGRID) [PMID 32296183]; HBQ1 (IntAct/BioGRID) [PMID 32296183]; HBZ (IntAct) [PMID 6683087]; HRAS (BioGRID) [PMID 33961781]; ITGA4 (BioGRID) [PMID 22623428]; KRTAP10-9 (IntAct) [PMID 25416956]; MCM2 (BioGRID) [PMID 25963833]; MICAL1 (BioGRID) [PMID 33961781]; RPSA (IntAct/BioGRID) [PMID 21988832]; SMAD5 (BIND/IntAct/BioGRID/HPRD) [PMID 15231748]; SRC (BioGRID) [PMID 33961781]; TRIM54 (IntAct) [PMID 31391242]; TTC19 (BioGRID) [PMID 33961781]; UBB (BioGRID) [PMID 33961781].
HBG2 interacts with VCAM1 (IntAct/BioGRID) [PMID 19738201, 22623428]; XPNPEP1 (IntAct/BioGRID) [PMID 32296183]; ZDHHC17 (IntAct) [PMID 24705354].
HBG2 is affected by heme (IntAct) [PMID 881729, 6683087, 7543751, 11159543, 14681455, 19740759].
HBG2 is in a complex with HBA1 (IntAct) [PMID 881729, 14681455, 19740759]; HBA2 (IntAct) [PMID 881729, 14681455, 19740759]; HBZ (IntAct) [PMID 6683087, 7543751, 11159543, 14681455, 19740759].